Organism: Homo sapiens
Source: DrugCentral

Targets (6):
- ADRA1A (adrenoceptor alpha 1A): agonist; mechanism of action; gpcr
- ADRA1B (adrenoceptor alpha 1B): agonist; mechanism of action; gpcr
- ADRA1D (adrenoceptor alpha 1D): agonist; mechanism of action; gpcr
- ADRA2A (adrenoceptor alpha 2A): agonist; mechanism of action; gpcr
- ADRA2B (adrenoceptor alpha 2B): agonist; mechanism of action; gpcr
- ADRA2C (adrenoceptor alpha 2C): agonist; mechanism of action; gpcr

Compound: tetryzoline
